Organism: Rattus norvegicus
Source: miRDB v6.0
Method: targets predicted by MirTarget, scored from 50 to 100; a score above 80 is most likely real

Predicted targets, score 80 to 90 (6):
Adgrl3, Cldn6, Col4a1, Gimap7, Pnkd, Polr3d

microRNA: rno-miR-339-3p
